microRNA set: cytokine production involved in inflammatory response
Species: Homo sapiens
Database: miEAA, miRPathDB GO Biological process mature

microRNAs (3):
- hsa-miR-200a-3p
- hsa-miR-128-1-5p
- hsa-miR-662
